Organism: Homo sapiens
Source: Harmonizome dataset GDSC Cell Line Gene Expression Profiles
Set type: cell line
Association: gene-cell line associations by differential expression of gene across cell lines
Measurement: gene expression by microarray

High expression (205):
VAMP7, COG5, RAI2, MADCAM1, UBE2D2, OSBPL11, ZNF250, NR1H2, BET1, FBXO42, TNNC1, ADCY9, FBLN5, FBXW11, PCBD1, ACADL, SLC38A1, ANAPC13, EPOR, S100A13, WWC1, GFOD1, LIMK2, TTC1, DLD,
DR1, MPC1, IFRD1, STC2, REXO2, MRS2, RAB2A, PTTG1IP, DEGS1, PEA15, NPTX2, UQCRFS1, CDYL, ATXN1, CNOT4, RBM22, RARS1, ETF1, GP6, ABRAXAS2, PHACTR4, SLC6A12, NTF3, ID4, SNX24,
H2AC6, PPM1A, TPK1, AOC3, MXRA7, ASNS, UBL5, ARMC8, SGPL1, CSRP1, FGF18, RAB21, RPL26L1, PPM1B, CILP, NDST1, CLINT1, CDKL3, GARRE1, EGFL6, TAGLN, EEF1E1, NDUFB2, SCN1B, RAB5A,
NR2F6, ANKRD49, UBE2D4, WNT7A, LMOD1, SHLD2, EMX2, SEPTIN8, JTB, KCNK13, PDCD6IP, TBX19, WAPL, NPPB, PURA, TES, SLC22A5, HSPBAP1, LRRC8D, ZCWPW1, METTL5, TIMM17A, LZTS3, RUFY1, CPEB3,
ZNF473, YME1L1, SOX17, AJAP1, CCDC6, ACYP2, VDAC2, GRIN2D, RHEB, SCGB2A1, CEBPG, PTER, ATP2B2, GPATCH1, CCNA1, FAM107A, DUS4L, VPS26A, ARID5B, CPVL, GGPS1, WAC, IFT22, SYNC, CTNNA1,
FERMT2, CLDN15, SUMO3, VPS35, RPGRIP1, SLC2A11, H4C8, SLC9A2, BPGM, AKTIP, PSMC2, BAG5, EYA2, TIGD6, SMAD5-AS1, GNG5, RNF7, NMU, HIVEP1, VTCN1, ZNF331, RAB32, NDUFA2, CRYAB, LAMP3,
KCMF1, APOL6, CHMP3, EPS8L1, NFU1, GADD45A, MARCHF5, HSPA1L, NCOA4, DDX49, TUFT1, CRIPT, ATP5MG, SLC2A3P1, MTMR2, CDR2L, YY1, TMPRSS3, LGALS14, ATP6V1H, ATXN10, RAB9A, CDR2, STX12, ZNF468,
MYH9, SPON1, GHITM, AVEN, PRMT2, PINK1, BCAM, KIFBP, RFXANK, ZNF322P1, SGMS1, SLC2A8, PLAGL2, CREG1, LOC440895, MAP3K8, SLC29A3, FBXO38, HACD2, ZNF623, MEOX1, NDUFAB1, HAX1, MOAP1, ELOC,
ZFP64, MRPL15, LSM14A, PANK3, ATP6AP2

Low expression (270):
CDK5RAP2 GOSR2 HNRNPD STX2 CIRBP MST1L VCP EDF1 STN1 SUMO4 CORO2B RPS15 SPATA6 GRWD1 MAN1B1 EIF4A1 BRD9 ARFRP1 PRKACB AP5Z1 CENPI HNRNPC DDX18 CEP72 MAPRE2
PMM2 EXOC3 INVS GK2 ARFIP2 NPHP4 PRKAA1 UQCR11 EXOC6B ERCC3 ENPEP AMDHD2 ATP5F1D PMPCA DAXX PAX7 PREP BSG PARP1 RAD51B MRM1 DCTN1 CSN3 MTMR4 APEH
BLM ZNF586 SAP30BP POLI GPC5 TRIP13 CYP19A1 SDHAP1 FANCL LPCAT1 UBAP2L VEZT PAQR3 ANKMY1 ZXDB SLC31A2 FPGS RNF31 DHX8 AP2B1 NEDD8 DHX38 FBN1 PLAT SNRNP35
GFER COMMD1 SATB1 VPS53 DEAF1 MYOZ1 UGGT1 ANAPC5 NAT10 KDELR1 TCF4 NLE1 RALGDS ZNF235 UQCRH EXTL2 UBA6 POLR3G TDRD3 NAA40 SLC6A2 PRPF3 KCTD7 CNNM2 MKS1
MUM1 RBM3 MPI ZBTB6 RAB27B DENND4A PTPRO ALDH1L1 STX5 MMD SH3GLB2 ABHD17A PTDSS1 MED28 EIF3B CPNE1 EP400 POU4F2 VKORC1 GSPT2 PRMT1 GTF2H4 MAD1L1 NF1 RABGGTA
CNTNAP3B HSF2 CHST11 NUCB2 ZNF589 NUP37 FXR1 CORO7 ACD SERGEF MRPS18C CTAGE1 PSMC5 AVPR1A ALG8 CCL22 LUC7L3 SLC22A17 TYW1 GALK1 LRRC41 DUOX1 WDR26 TEX10 CDCA4
ITIH3 NUCLEOLIN BTBD7 NAGLU SLC20A1 DNASE2B NDUFS6 A4GALT TIPIN SLC38A6 FANCA PTPN22 COL3A1 RPS6KC1 ADNP2 GJA8 TTC31 LAT2 MDFIC CSF1R HAUS7 LEPROTL1 EXTL3 ZNF280A AGTR2
PDCD6 EXOSC2 WDR76 SART3 AZI2 KCNMB3 FSCN3 IL25 CDK12 PFAS MRPS27 CD68 NEK1 OXCT2 HEXA RAD51D GALT ECE2 RBM28 ARMC9 SRC CHAF1B CYP26B1 TPP2 NXPE3
SF3B2 TIMM13 PCYOX1L ACOX3 IL10 GPSM2 WDR77 PAICS KCNN4 MPDU1 CEP83 KPNB1 PRORP ADAM17 MEG3 SREK1IP1 PLK3 CSPG4 LILRA5 RABEP1 KDSR SLC25A1 TTLL7 RBM26 CHST12
DUSP9 WIF1 PHLPP1 ODF2 MYB FAM86C1P AKR1A1 PRR3 DCLK2 LUC7L SFPQ TRPV4 UBE2N CNPY3 MSMB IFT140 L1TD1 FBXL8 NKTR CXCL3 BTBD8 MPG CD300A PDPR KRT85
MS4A4A SORD IFT81 PRMT7 CDX2 STK11 GREM2 GABARAPL3 SMC3 CDK5R1 PARP2 IDH3G UGT2B28 FHOD1 SLC5A5 GMPR2 MERTK ETS1 MAGEA1 ZGPAT

Gene list: OVCAR-4
